ganglioside GT1b binding
Homo sapiens, miEAA, miRPathDB GO Molecular function mature

microRNAs (1):
hsa-miR-6870-5p
